long QT syndrome 15
Homo sapiens, GenCC gene-disease validity submissions

Identifier: MONDO:0014550

Genes (1):
- CALM2 (calmodulin 2): strong (autosomal dominant, Labcorp Genetics (formerly Invitae)) PMID:23388215 PMID:24917665; definitive (autosomal dominant, G2P) PMID:23388215 PMID:26969752
